MP:0000217 abnormal leukocyte cell number
Mus musculus, Enrichr library MGI Mammalian Phenotype 2017

Set type: genes associated with a phenotype

Genes (22):
- Spns2 (SPNS lysolipid transporter 2, sphingosine-1-phosphate)
- Ccr9 (C-C motif chemokine receptor 9)
- Csf1r (colony stimulating factor 1 receptor)
- Nras (Nras proto-oncogene, GTPase)
- Ptprc (protein tyrosine phosphatase receptor type C)
- Ank1 (ankyrin 1, erythroid)
- Lta (lymphotoxin A)
- Il6st (interleukin 6 signal transducer)
- Kl (klotho)
- Birc3 (baculoviral IAP repeat-containing 3)
- Sh2b3 (SH2B adaptor protein 3)
- CTSV
- Fes (Fes proto-oncogene, tyrosine kinase)
- Pnp (purine-nucleoside phosphorylase)
- Hmox1 (heme oxygenase 1)
- Egr1 (early growth response 1)
- Serpinb2 (serine (or cysteine) peptidase inhibitor, clade B, member 2)
- Gnai2 (G protein subunit alpha i2)
- Gata1 (GATA binding protein 1)
- Ptpn6 (protein tyrosine phosphatase, non-receptor type 6)
- Ripk1 (receptor (TNFRSF)-interacting serine-threonine kinase 1)
- Fcgr2b (Fc receptor, IgG, low affinity IIb)
